Disease: neuromuscular disease
Species: Drosophila melanogaster
Database: Alliance of Genome Resources disease annotations
Description: A neuropathy that affect the nerves that control the voluntary muscles.
Identifier: DOID:440
Synonyms: neuromuscular diseases; NEUROMUSCULAR DISORDER
Parent terms: is a musculoskeletal system disease; is a neuropathy
Child terms with annotated genes: congenital hypomyelinating neuropathy (2); muscular disease (556); Charcot-Marie-Tooth disease (92); motor neuron disease (150); neuromuscular junction disease (38); chronic fatigue syndrome (7)
Further genes annotated only to more specific terms: 724
Evidence codes: IEA electronic annotation

Associated genes (8):
- CaMKII (Calcium/calmodulin-dependent protein kinase II): implicated, CEA (P{UAS-CaMKII.R3}unspecified|P{UAS-hTRPV4.R269C.BID}unspecifi) PMID:32471994
- CG8142 (uncharacterized protein): implicated via orthology, IEA based on RFC4 (Hsa)
- Clbn (Caliban): implicated via orthology, IEA based on Nemf (Mmu), RQC2 (Sce)
- iav (inactive): implicated via orthology, IEA based on TRPV4 (Hsa)
- l(2)37Cb (lethal (2) 37Cb): implicated via orthology, IEA based on DHX16 (Hsa)
- nan (nanchung): implicated via orthology, IEA based on TRPV4 (Hsa)
- Nrg (Neuroglian): implicated via orthology, IEA based on NRCAM (Hsa)
- Pgi (Phosphoglucose isomerase): implicated via orthology, IEA based on GPI (Hsa)
